Organism: Xenopus laevis
Source: Alliance of Genome Resources disease annotations
Evidence codes: IEA electronic annotation

Associated genes (2):
- cfh.S (complement factor H S homeolog): implicated via orthology, IEA based on CFH (Hsa)
- cfh.L (complement factor H L homeolog): implicated via orthology, IEA based on CFH (Hsa)

Disease: basal laminar drusen
A retinal drusen characterized by yellow-white deposits (drusen) that accumulate beneath the retinal pigment epithelium on Bruch membrane and that has material basis in mutations in the CFH gene on chromosome 1q31.3.
Identifier: DOID:0060746
Synonyms: cuticular drusen; drusen of Bruch membrane; grouped drusen, early adult-onset
Parent terms: is a monogenic disease; is a retinal drusen; is a Hereditary Eye Diseases
